TICAM1 RIP1-mediated IKK complex recruitment
Homo sapiens, miEAA, miRPathDB Reactome mature

microRNAs (20):
hsa-miR-4295 hsa-miR-454-3p hsa-miR-301a-3p hsa-miR-130a-3p hsa-miR-3666 hsa-miR-6716-5p hsa-miR-200b-3p hsa-miR-365a-3p hsa-miR-130b-3p hsa-miR-200c-3p hsa-miR-4274 hsa-miR-2054 hsa-miR-2114-5p hsa-miR-221-3p hsa-miR-6760-5p hsa-miR-185-5p hsa-miR-488-3p hsa-miR-6730-5p hsa-miR-301b-3p hsa-miR-653-5p
